# regulation of regulated secretory pathway

Organism: Homo sapiens
Source: Gene Ontology annotations
Aspect: biological process
Evidence codes: IEA electronic annotation; ISS sequence or structural similarity

Any process that modulates the frequency, rate or extent of regulated secretory pathway.

Genes annotated directly (3):
- MICAL1 (microtubule associated monooxygenase, calponin and LIM domain containing 1): involved in, IEA
- SYT1 (synaptotagmin 1): involved in, ISS (occurs in neuroendocrine cell); IEA
- STXBP1 (syntaxin binding protein 1): involved in, IEA

Further genes annotated to more specific terms (113):
- FGR (FGR proto-oncogene, Src family tyrosine kinase)
- PPP3CA (protein phosphatase 3 catalytic subunit alpha)
- SYT7 (synaptotagmin 7)
- SYT4 (synaptotagmin 4)
- RAP1BL (RAP1B like (pseudogene))
- SPI1 (Spi-1 proto-oncogene)
- ITGAM (integrin subunit alpha M)
- SYT3 (synaptotagmin 3)
- CCR2 (C-C motif chemokine receptor 2)
- SYT17 (synaptotagmin 17)
- DOC2B (double C2 domain beta)
- RAB5A (RAB5A, member RAS oncogene family)
- ADRA2A (adrenoceptor alpha 2A)
- RIMS2 (regulating synaptic membrane exocytosis 2)
- CACNB4 (calcium voltage-gated channel auxiliary subunit beta 4)
- SYT15 (synaptotagmin 15)
- NLGN1 (neuroligin 1)
- PRKCB (protein kinase C beta)
- SLC4A8 (solute carrier family 4 member 8)
- CD160 (CD160 molecule)
- ADORA3 (adenosine A3 receptor)
- NCKAP1L (NCK associated protein 1 like)
- RAC2 (Rac family small GTPase 2)
- SNX4 (sorting nexin 4)
- GNAI2 (G protein subunit alpha i2)
- CDK5 (cyclin dependent kinase 5)
- BAIAP3 (BAI1 associated protein 3)
- VAMP8 (vesicle associated membrane protein 8)
- RPH3AL (rabphilin 3A like (without C2 domains))
- CACNA1B (calcium voltage-gated channel subunit alpha1 B)
- SNAPIN (SNAP associated protein)
- STX4 (syntaxin 4)
- KCNB1 (potassium voltage-gated channel subfamily B member 1)
- KLRC2 (killer cell lectin like receptor C2)
- CALM3 (calmodulin 3)
- RAB3GAP1 (RAB3 GTPase activating protein catalytic subunit 1)
- RAP1A (RAP1A, member of RAS oncogene family)
- RAB3D (RAB3D, member RAS oncogene family)
- SYT8 (synaptotagmin 8)
- SYT5 (synaptotagmin 5)
- REST (RE1 silencing transcription factor)
- CSPG5 (chondroitin sulfate proteoglycan 5)
- FERRY3 (FERRY endosomal RAB5 effector complex subunit 3)
- RPH3A (rabphilin 3A)
- ITGB2 (integrin subunit beta 2)
- VAMP7 (vesicle associated membrane protein 7)
- GATA1 (GATA binding protein 1)
- TRPV6 (transient receptor potential cation channel subfamily V member 6)
- TAC1 (tachykinin precursor 1)
- LRRK2 (leucine rich repeat kinase 2)
- SV2C (synaptic vesicle glycoprotein 2C)
- SYT15B (synaptotagmin 15B)
- STXBP3 (syntaxin binding protein 3)
- SYN1 (synapsin I)
- RIMS3 (regulating synaptic membrane exocytosis 3)
- PDPK1 (3-phosphoinositide dependent protein kinase 1)
- SEPTIN5 (septin 5)
- DVL1 (dishevelled segment polarity protein 1)
- PLA2G3 (phospholipase A2 group III)
- CBARP (CACN subunit beta associated regulatory protein)
- CEACAM1 (CEA cell adhesion molecule 1)
- PRKCG (protein kinase C gamma)
- PREPL (prolyl endopeptidase like)
- SYT9 (synaptotagmin 9)
- GATA2 (GATA binding protein 2)
- RAB27A (RAB27A, member RAS oncogene family)
- LGALS9 (galectin 9)
- SPHK2 (sphingosine kinase 2)
- VPS18 (VPS18 core subunit of CORVET and HOPS complexes)
- CD177 (CD177 molecule)
- SYK (spleen associated tyrosine kinase)
- AP1G1 (adaptor related protein complex 1 subunit gamma 1)
- FCGR2B (Fc gamma receptor IIb)
- HYAL3 (hyaluronidase 3)
- WNT7A (Wnt family member 7A)
- SYT6 (synaptotagmin 6)
- RAB15 (RAB15, member RAS oncogene family)
- HLA-F (major histocompatibility complex, class I, F)
- CD84 (CD84 molecule)
- ADGRE2 (adhesion G protein-coupled receptor E2)
- PPFIA2 (PPFI scaffold protein A2)
- GAB2 (GRB2 associated binding protein 2)
- CASK (calcium/calmodulin dependent serine protein kinase)
- SYT12 (synaptotagmin 12)
- DOC2A (double C2 domain alpha)
- CD300A (CD300a molecule)
- SYT11 (synaptotagmin 11)
- RIMS1 (regulating synaptic membrane exocytosis 1)
- GPX5 (glutathione peroxidase 5)
- RAP1B (RAP1B, member of RAS oncogene family)
- LAMP1 (lysosome associated membrane protein 1)
- RAB3A (RAB3A, member RAS oncogene family)
- DTNBP1 (dystrobrevin binding protein 1)
- SV2B (synaptic vesicle glycoprotein 2B)
- P2RX1 (purinergic receptor P2X 1)
- SYT2 (synaptotagmin 2)
- F2RL1 (F2R like trypsin receptor 1)
- ZP3 (zona pellucida glycoprotein 3)
- STXBP2 (syntaxin binding protein 2)
- NPY (neuropeptide Y)
- UNC13D (unc-13 homolog D)
- FBXL20 (F-box and leucine rich repeat protein 20)
- FBXO45 (F-box protein 45)
- FMR1 (fragile X messenger ribonucleoprotein 1)
- GPR151 (G protein-coupled receptor 151)
- RIMS4 (regulating synaptic membrane exocytosis 4)
- STX1A (syntaxin 1A)
- FES (FES proto-oncogene, tyrosine kinase)
- SYT10 (synaptotagmin 10)
- LYN (LYN proto-oncogene, Src family tyrosine kinase)
- P2RY1 (purinergic receptor P2Y1)
- SCAMP5 (secretory carrier membrane protein 5)
- SYT13 (synaptotagmin 13)

Identifier: GO:1903305
Parent terms: is a regulation of exocytosis
Regulates: regulates regulated exocytosis
Child terms with annotated genes: regulation of calcium ion-dependent exocytosis (39); regulation of leukocyte degranulation (39); negative regulation of regulated secretory pathway (20); positive regulation of regulated secretory pathway (44); regulation of synaptic vesicle exocytosis (46)
